# PCDH11Y

Organism: Homo sapiens
Source: Harmonizome dataset Pathway Commons Protein-Protein Interactions
Set type: interacting protein
Association: protein-protein associations from low-throughput or high-throughput protein-protein interaction data
Measurement: association by data aggregation

protocadherin 11 Y-linked. This gene belongs to the protocadherin family, a subfamily of the cadherin superfamily. The encoded protein consists of an extracellular domain containing seven cadherin repeats, a transmembrane domain, and a cytoplasmic tail that differs from those of the classical cadherins. This gene is located on the Y chromosome in a block of X/Y homology and is very closely related to its paralog on the X chromosome. The protein is thought to play a role in cell-cell recognition during development of the central nervous system. Alternative splicing results in multiple transcript variants encoding different isoforms. [provided by RefSeq, Jul 2013] (NCBI Entrez Gene Database, 83259)

Genes (13):
- FER (FER tyrosine kinase)
- CTNND1 (catenin delta 1)
- CSNK2B (casein kinase 2 beta)
- CSNK2A1 (casein kinase 2 alpha 1)
- ERBB3 (erb-b2 receptor tyrosine kinase 3)
- FYN (FYN proto-oncogene, Src family tyrosine kinase)
- CTNND2 (catenin delta 2)
- PTPN1 (protein tyrosine phosphatase non-receptor type 1)
- SRC (SRC proto-oncogene, non-receptor tyrosine kinase)
- ERBB4 (erb-b2 receptor tyrosine kinase 4)
- CSNK2A2 (casein kinase 2 alpha 2)
- EGFR (epidermal growth factor receptor)
- ERBB2 (erb-b2 receptor tyrosine kinase 2)

Link: http://www.ncbi.nlm.nih.gov/gene/83259
